Transcription factor: CREB5 (cAMP responsive element binding protein 5)
Species: Homo sapiens
Database: ChEA3 tissue library, cervix
Content: genes co-expressed with the factor in samples of this tissue

Co-expressed genes (300):
LYST, CLEC7A, RGS2, PHACTR1, GMFG, SELL, FCAR, EVI2B, C9orf72, JMJD1C, CSF3R, TBC1D7, RESF1, ALOX5AP, ADGRE3, GCA, BCL2L15, MNDA, TREM1, FPR1, CD53, ITGAX, AL592183.1, GLIPR1, CTC-539A10.7,
DGKB, S100A12, QPCT, CYTIP, S100A8, PTPRC, RNF13, CSF2RB, OSM, DOCK10, RUBCNL, NCF2, NAMPT, CLVS1, PLAUR, IPCEF1, KLRB1, PLEK, LY96, CCNH, NAMPTP1, ARHGDIB, CARD16, SLA, LST1,
USP15, VNN2, PIK3AP1, EVI2A, CPPED1, NRBF2, C5orf58, RP11-771F20.1, CTSS, CFP, NPL, CD48, ANKRD44, RP11-139K1.2, CLEC4A, AQP9, FCGR3B, TMEM71, TANK, ACSL1, SRGN, PTPRE, RP11-588L15.1, IFNGR1, NFKBID,
NR1I3, CKLF, Z97634.3, GPR65, FCRL2, ACKR2, AC096775.2, FCGR1BP, CD28, EAF2, RP11-382D8.5, PNPLA8, FPR2, CLEC2B, CMC1, BCL2A1, ARHGAP15, TMEM35B, NOP10, CASP1, IGSF6, MANSC1, CTC-338M12.13, TAGAP, RP11-570L14.1,
SLC9A4, RP11-44F14.1, BMPR1B, KCNJ2, PECAM1, THEMIS2, HCAR3, LYL1, MXD1, CYTH4, CD69, BIN2, SINHCAFP3, PROK2, SELENOK, G0S2, IL1B, AIF1, MEFV, NLRP3, CCR1, UBE2W, FBXO6, PILRA, CASP4,
ITK, VNN3P, AMZ2P1, LCP1, FCGR3A, CD3D, KCNJ15, SHOC2, ZNF665, ZNF708, SDCBP, RP11-203F10.6, HCLS1, NEUROD2, FGR, CXCR1, TET2, FGL2, IRAG2, MYO9A, MAFB, MAFF, LYVE1, RASGEF1B, CLEC12A,
LYZ, CKLF-CMTM1, FYB1, GIMAP7, ATG3, EIF1B, LAMTOR3, TMEM154, FCER1G, KATNBL1, FERMT3, SERPINA1, APBB1IP, CXCR2, CLEC4E, COMMD6, SIRPB1, CTB-167G5.6, FAM74A4, LCP2, RP11-1348G14.1, ZPR1, CPVL, GIMAP2, COX17,
RP11-124D2.7, GPR82, RP11-208P4.1, PTGS2, TMEM130, MS4A6A, ASAH1, FGF23, TLE4, ANKRD62, PRKCB, ELOC, FAM193A, HCAR2, P2RY13, LRG1, NMNAT1, ZEB2, TRAT1, ST20, TBCCD1, MAN1C1, ZNF267, CD36, LY86,
RHOH, TYROBP, GLRX, DEFA1, CMTM2, HSD17B11, STK17B, BST1, LCMT2, PIK3R5, RCBTB2, ZNF713, TNFSF13B, CWC25, ETFBKMT, DOCK2, MAEA, C1orf162, UBE2B, ST8SIA4, RUNX3, FCGRT, TNFSF8, RP11-346I3.2, DYNLT1,
TMEM50B, GRM7, RPL21P107, NEDD4L, MMP12, CXCL14, NFKBIZ, PDE4B, LILRB2, PRAM1, ALPK1, CD300E, LYPD5, COX16, VPS29, SNAP23, AC017079.4, JAML, SS18L2, MTND4P30, CYP4F8, TLR2, CLXN, TNFRSF1B, CD52,
DOCK8, MOSPD2, SLC25A21, TLR4, MMP10, RNF149, SERPINB9, TPMT, HAVCR2, GPR183, AC090498.1, AL513523.1, AL513523.2, AC016739.2, MRPL33, TXK, C3AR1, ARSK, ATAD3C, CAMK2B, HTR7P1, ATP5PF, RNASE6, CH17-60O17.11, IGHVII-44-2D,
CIRSR, YPEL5, COQ10B, MMP25, LILRA3, RASSF2, DDX10P1, CD300A, NMI, DHRS9, PDCL3, RP13-93L13.2, AGBL4, FGD4, ZNF302, SDF2, GNG10, SCYL3, ARHGAP9, IL2RG, P2RX4, CASS4, DEFA3, RP11-313E4.1, AC073055.2
